Organism: Homo sapiens
Source: miEAA, GO Annotations indirect mature

microRNAs (1):
hsa-miR-335-5p

microRNA set: sour taste receptor activity (GO:0033040)
